autoimmune pancreatitis
Danio rerio, Alliance of Genome Resources disease annotations

An autoimmune disease of endocrine system that is located in the pancreas.

Identifier: DOID:0040091
Synonyms: Idiopathic Duct-centric Pancreatitis; IgG4-related Pancreatitis
Parent terms: is a chronic pancreatitis; is a autoimmune disease of endocrine system
Evidence codes: IEA electronic annotation

Associated genes (7):
- mhc2dgb (major histocompatibility complex class II DGB gene): implicated via orthology, IEA based on HLA-DQB1 (Hsa)
- mhc2dbb (major histocompatibility complex class II DBB gene): implicated via orthology, IEA based on HLA-DQB1 (Hsa)
- cahz (carbonic anhydrase): implicated via orthology, IEA based on CA2 (Hsa)
- mhc2dcb (major histocompatibility complex class II DCB gene): implicated via orthology, IEA based on HLA-DQB1 (Hsa)
- mhc2dab (major histocompatibility complex class II DAB gene): implicated via orthology, IEA based on HLA-DQB1 (Hsa)
- ca2 (carbonic anhydrase 2): implicated via orthology, IEA based on CA2 (Hsa)
- mhc2d8.45b1 (major histocompatibility complex class II d8.45b1): implicated via orthology, IEA based on HLA-DQB1 (Hsa)
